Organism: Homo sapiens
Source: miEAA, GO Annotations indirect mature

microRNAs (743):
hsa-let-7a-5p, hsa-let-7b-5p, hsa-let-7f-2-3p, hsa-miR-1-3p, hsa-miR-100-5p, hsa-miR-101-3p, hsa-miR-103a-3p, hsa-miR-105-5p, hsa-miR-106a-5p, hsa-miR-106b-5p, hsa-miR-107, hsa-miR-10a-5p, hsa-miR-10b-5p, hsa-miR-1185-1-3p, hsa-miR-1185-2-3p, hsa-miR-122-5p, hsa-miR-1224-3p, hsa-miR-1225-3p, hsa-miR-1225-5p, hsa-miR-1226-5p, hsa-miR-1227-3p, hsa-miR-1228-3p, hsa-miR-1229-5p, hsa-miR-1233-3p, hsa-miR-1234-3p,
hsa-miR-1236-3p, hsa-miR-124-3p, hsa-miR-1247-3p, hsa-miR-1249-5p, hsa-miR-1250-3p, hsa-miR-1252-3p, hsa-miR-1253, hsa-miR-1257, hsa-miR-125a-3p, hsa-miR-125a-5p, hsa-miR-125b-5p, hsa-miR-126-3p, hsa-miR-126-5p, hsa-miR-1260a, hsa-miR-1260b, hsa-miR-1261, hsa-miR-1262, hsa-miR-1264, hsa-miR-127-5p, hsa-miR-1272, hsa-miR-1273h-3p, hsa-miR-1273h-5p, hsa-miR-1276, hsa-miR-1277-5p, hsa-miR-1278,
hsa-miR-1284, hsa-miR-1285-3p, hsa-miR-1293, hsa-miR-1295b-3p, hsa-miR-1295b-5p, hsa-miR-1303, hsa-miR-1304-3p, hsa-miR-1304-5p, hsa-miR-1305, hsa-miR-1306-5p, hsa-miR-130b-5p, hsa-miR-1321, hsa-miR-133a-3p, hsa-miR-133b, hsa-miR-1343-5p, hsa-miR-135a-3p, hsa-miR-135a-5p, hsa-miR-135b-5p, hsa-miR-136-3p, hsa-miR-138-2-3p, hsa-miR-138-5p, hsa-miR-139-5p, hsa-miR-142-3p, hsa-miR-143-3p, hsa-miR-144-5p,
hsa-miR-145-5p, hsa-miR-1468-3p, hsa-miR-146a-3p, hsa-miR-146a-5p, hsa-miR-146b-3p, hsa-miR-146b-5p, hsa-miR-1470, hsa-miR-147a, hsa-miR-148a-3p, hsa-miR-148b-3p, hsa-miR-149-3p, hsa-miR-150-5p, hsa-miR-151a-3p, hsa-miR-153-5p, hsa-miR-155-5p, hsa-miR-15a-5p, hsa-miR-15b-5p, hsa-miR-16-5p, hsa-miR-17-5p, hsa-miR-181a-5p, hsa-miR-181b-5p, hsa-miR-181c-5p, hsa-miR-181d-5p, hsa-miR-182-5p, hsa-miR-1827,
hsa-miR-183-3p, hsa-miR-184, hsa-miR-185-3p, hsa-miR-185-5p, hsa-miR-186-3p, hsa-miR-186-5p, hsa-miR-188-5p, hsa-miR-1908-5p, hsa-miR-190a-3p, hsa-miR-1910-3p, hsa-miR-1912-3p, hsa-miR-1915-3p, hsa-miR-192-3p, hsa-miR-192-5p, hsa-miR-193b-3p, hsa-miR-195-5p, hsa-miR-196a-3p, hsa-miR-196a-5p, hsa-miR-196b-5p, hsa-miR-197-5p, hsa-miR-199a-3p, hsa-miR-199a-5p, hsa-miR-19a-3p, hsa-miR-19b-3p, hsa-miR-200a-5p,
hsa-miR-200b-3p, hsa-miR-200b-5p, hsa-miR-200c-3p, hsa-miR-202-5p, hsa-miR-203a-3p, hsa-miR-203b-3p, hsa-miR-204-5p, hsa-miR-205-3p, hsa-miR-2054, hsa-miR-206, hsa-miR-20a-5p, hsa-miR-20b-5p, hsa-miR-21-5p, hsa-miR-2110, hsa-miR-2114-3p, hsa-miR-2116-3p, hsa-miR-215-3p, hsa-miR-215-5p, hsa-miR-218-5p, hsa-miR-219a-2-3p, hsa-miR-219b-3p, hsa-miR-22-3p, hsa-miR-221-3p, hsa-miR-223-3p, hsa-miR-23a-3p,
hsa-miR-23b-3p, hsa-miR-24-3p, hsa-miR-2467-3p, hsa-miR-25-3p, hsa-miR-25-5p, hsa-miR-2681-5p, hsa-miR-2682-5p, hsa-miR-26b-5p, hsa-miR-27a-5p, hsa-miR-28-3p, hsa-miR-28-5p, hsa-miR-298, hsa-miR-29a-3p, hsa-miR-29b-3p, hsa-miR-29c-3p, hsa-miR-300, hsa-miR-301a-5p, hsa-miR-301b-5p, hsa-miR-302a-3p, hsa-miR-302b-3p, hsa-miR-302b-5p, hsa-miR-302c-3p, hsa-miR-302d-3p, hsa-miR-302e, hsa-miR-302f,
hsa-miR-3064-3p, hsa-miR-3065-3p, hsa-miR-30a-5p, hsa-miR-30b-3p, hsa-miR-30b-5p, hsa-miR-30c-1-3p, hsa-miR-30c-2-3p, hsa-miR-30c-5p, hsa-miR-30d-5p, hsa-miR-30e-3p, hsa-miR-30e-5p, hsa-miR-3115, hsa-miR-3117-3p, hsa-miR-3121-3p, hsa-miR-3121-5p, hsa-miR-3122, hsa-miR-3125, hsa-miR-3129-3p, hsa-miR-3130-5p, hsa-miR-3132, hsa-miR-3133, hsa-miR-3134, hsa-miR-3135b, hsa-miR-3139, hsa-miR-3140-3p,
hsa-miR-3150a-3p, hsa-miR-3150b-3p, hsa-miR-3154, hsa-miR-3155a, hsa-miR-3155b, hsa-miR-3157-5p, hsa-miR-3160-3p, hsa-miR-3161, hsa-miR-3162-3p, hsa-miR-3162-5p, hsa-miR-3163, hsa-miR-3169, hsa-miR-3173-5p, hsa-miR-3174, hsa-miR-3175, hsa-miR-3187-3p, hsa-miR-3187-5p, hsa-miR-3190-5p, hsa-miR-3191-5p, hsa-miR-32-5p, hsa-miR-3202, hsa-miR-320a-3p, hsa-miR-324-5p, hsa-miR-326, hsa-miR-328-5p,
hsa-miR-329-3p, hsa-miR-329-5p, hsa-miR-330-5p, hsa-miR-331-5p, hsa-miR-335-3p, hsa-miR-335-5p, hsa-miR-337-3p, hsa-miR-338-5p, hsa-miR-339-3p, hsa-miR-33a-5p, hsa-miR-340-3p, hsa-miR-340-5p, hsa-miR-342-3p, hsa-miR-34a-5p, hsa-miR-34b-3p, hsa-miR-34b-5p, hsa-miR-34c-3p, hsa-miR-3609, hsa-miR-3611, hsa-miR-3612, hsa-miR-3614-5p, hsa-miR-362-3p, hsa-miR-363-3p, hsa-miR-363-5p, hsa-miR-3646,
hsa-miR-3650, hsa-miR-3652, hsa-miR-365a-3p, hsa-miR-365b-3p, hsa-miR-3664-3p, hsa-miR-3664-5p, hsa-miR-367-3p, hsa-miR-3671, hsa-miR-3672, hsa-miR-3674, hsa-miR-3675-3p, hsa-miR-3678-3p, hsa-miR-3680-3p, hsa-miR-3686, hsa-miR-3688-3p, hsa-miR-3689a-3p, hsa-miR-3689b-3p, hsa-miR-3689c, hsa-miR-3689d, hsa-miR-371b-3p, hsa-miR-372-3p, hsa-miR-373-3p, hsa-miR-374a-5p, hsa-miR-374b-5p, hsa-miR-375-3p,
hsa-miR-377-5p, hsa-miR-378a-3p, hsa-miR-378a-5p, hsa-miR-378b, hsa-miR-378c, hsa-miR-378d, hsa-miR-378e, hsa-miR-378f, hsa-miR-378h, hsa-miR-378i, hsa-miR-379-3p, hsa-miR-380-3p, hsa-miR-381-3p, hsa-miR-382-3p, hsa-miR-383-3p, hsa-miR-3913-5p, hsa-miR-3914, hsa-miR-3916, hsa-miR-3919, hsa-miR-3921, hsa-miR-3925-3p, hsa-miR-3926, hsa-miR-3927-5p, hsa-miR-3929, hsa-miR-3934-3p,
hsa-miR-3934-5p, hsa-miR-3936, hsa-miR-3940-3p, hsa-miR-3941, hsa-miR-3976, hsa-miR-409-3p, hsa-miR-410-3p, hsa-miR-411-3p, hsa-miR-412-3p, hsa-miR-422a, hsa-miR-423-5p, hsa-miR-424-5p, hsa-miR-4257, hsa-miR-4261, hsa-miR-4262, hsa-miR-4271, hsa-miR-4279, hsa-miR-4281, hsa-miR-4286, hsa-miR-4289, hsa-miR-429, hsa-miR-4293, hsa-miR-4300, hsa-miR-4306, hsa-miR-4311,
hsa-miR-4320, hsa-miR-4324, hsa-miR-4325, hsa-miR-4326, hsa-miR-4426, hsa-miR-4430, hsa-miR-4433a-3p, hsa-miR-4433a-5p, hsa-miR-4434, hsa-miR-4435, hsa-miR-4436a, hsa-miR-4446-5p, hsa-miR-4455, hsa-miR-4468, hsa-miR-4477a, hsa-miR-4478, hsa-miR-4482-5p, hsa-miR-4483, hsa-miR-4495, hsa-miR-449c-5p, hsa-miR-4502, hsa-miR-4504, hsa-miR-4509, hsa-miR-450a-1-3p, hsa-miR-450b-5p,
hsa-miR-4510, hsa-miR-4516, hsa-miR-451a, hsa-miR-451b, hsa-miR-452-5p, hsa-miR-4522, hsa-miR-4524a-3p, hsa-miR-4524a-5p, hsa-miR-4524b-3p, hsa-miR-4524b-5p, hsa-miR-4534, hsa-miR-4537, hsa-miR-4540, hsa-miR-455-3p, hsa-miR-455-5p, hsa-miR-4635, hsa-miR-4638-3p, hsa-miR-4639-3p, hsa-miR-4642, hsa-miR-4644, hsa-miR-4647, hsa-miR-4649-3p, hsa-miR-4651, hsa-miR-4653-3p, hsa-miR-4653-5p,
hsa-miR-4659a-3p, hsa-miR-4659b-3p, hsa-miR-4662a-5p, hsa-miR-4662b, hsa-miR-4666b, hsa-miR-4667-3p, hsa-miR-4667-5p, hsa-miR-4668-5p, hsa-miR-4671-5p, hsa-miR-4678, hsa-miR-4680-3p, hsa-miR-4680-5p, hsa-miR-4684-5p, hsa-miR-4689, hsa-miR-4695-3p, hsa-miR-4695-5p, hsa-miR-4700-5p, hsa-miR-4701-3p, hsa-miR-4701-5p, hsa-miR-4703-3p, hsa-miR-4709-3p, hsa-miR-4709-5p, hsa-miR-4711-3p, hsa-miR-4711-5p, hsa-miR-4712-5p,
hsa-miR-4713-5p, hsa-miR-4716-5p, hsa-miR-4717-3p, hsa-miR-4717-5p, hsa-miR-4722-5p, hsa-miR-4724-5p, hsa-miR-4725-3p, hsa-miR-4726-3p, hsa-miR-4728-5p, hsa-miR-4729, hsa-miR-4731-3p, hsa-miR-4731-5p, hsa-miR-4738-3p, hsa-miR-4739, hsa-miR-4742-3p, hsa-miR-4743-5p, hsa-miR-4744, hsa-miR-4746-3p, hsa-miR-4753-3p, hsa-miR-4753-5p, hsa-miR-4755-3p, hsa-miR-4756-3p, hsa-miR-4756-5p, hsa-miR-4757-3p, hsa-miR-4759,
hsa-miR-4768-3p, hsa-miR-4768-5p, hsa-miR-4772-3p, hsa-miR-4778-5p, hsa-miR-4784, hsa-miR-4786-3p, hsa-miR-4786-5p, hsa-miR-4789-3p, hsa-miR-4789-5p, hsa-miR-4793-3p, hsa-miR-4795-3p, hsa-miR-4796-3p, hsa-miR-4797-5p, hsa-miR-4801, hsa-miR-4802-3p, hsa-miR-484, hsa-miR-485-5p, hsa-miR-486-3p, hsa-miR-488-5p, hsa-miR-491-5p, hsa-miR-494-3p, hsa-miR-495-3p, hsa-miR-495-5p, hsa-miR-496, hsa-miR-497-5p,
hsa-miR-5000-3p, hsa-miR-5001-3p, hsa-miR-5007-3p, hsa-miR-500a-3p, hsa-miR-500a-5p, hsa-miR-500b-3p, hsa-miR-501-5p, hsa-miR-5010-3p, hsa-miR-5011-5p, hsa-miR-503-3p, hsa-miR-503-5p, hsa-miR-504-3p, hsa-miR-506-3p, hsa-miR-507, hsa-miR-508-3p, hsa-miR-508-5p, hsa-miR-5089-5p, hsa-miR-5093, hsa-miR-510-5p, hsa-miR-511-3p, hsa-miR-511-5p, hsa-miR-512-3p, hsa-miR-512-5p, hsa-miR-513b-5p, hsa-miR-515-5p,
hsa-miR-5186, hsa-miR-5189-5p, hsa-miR-518a-5p, hsa-miR-518c-5p, hsa-miR-5197-3p, hsa-miR-519a-3p, hsa-miR-519b-3p, hsa-miR-519c-3p, hsa-miR-519d-3p, hsa-miR-519d-5p, hsa-miR-519e-5p, hsa-miR-520a-3p, hsa-miR-520b-3p, hsa-miR-520c-3p, hsa-miR-520d-3p, hsa-miR-520d-5p, hsa-miR-520e-3p, hsa-miR-520g-3p, hsa-miR-520h, hsa-miR-524-5p, hsa-miR-526b-3p, hsa-miR-527, hsa-miR-532-3p, hsa-miR-539-5p, hsa-miR-542-3p,
hsa-miR-545-3p, hsa-miR-548ah-5p, hsa-miR-548aj-5p, hsa-miR-548au-3p, hsa-miR-548aw, hsa-miR-548az-5p, hsa-miR-548c-3p, hsa-miR-548f-5p, hsa-miR-548g-5p, hsa-miR-548n, hsa-miR-548s, hsa-miR-548t-5p, hsa-miR-548x-5p, hsa-miR-557, hsa-miR-5571-5p, hsa-miR-5580-3p, hsa-miR-5582-5p, hsa-miR-5583-5p, hsa-miR-5584-5p, hsa-miR-5586-3p, hsa-miR-5588-3p, hsa-miR-5589-3p, hsa-miR-5589-5p, hsa-miR-5591-5p, hsa-miR-5682,
hsa-miR-5692a, hsa-miR-5694, hsa-miR-5695, hsa-miR-5696, hsa-miR-5703, hsa-miR-574-5p, hsa-miR-578, hsa-miR-579-3p, hsa-miR-582-5p, hsa-miR-583, hsa-miR-584-3p, hsa-miR-584-5p, hsa-miR-586, hsa-miR-588, hsa-miR-591, hsa-miR-593-3p, hsa-miR-599, hsa-miR-600, hsa-miR-603, hsa-miR-607, hsa-miR-6073, hsa-miR-6077, hsa-miR-608, hsa-miR-6083, hsa-miR-6086,
hsa-miR-612, hsa-miR-6127, hsa-miR-6129, hsa-miR-6130, hsa-miR-6133, hsa-miR-6134, hsa-miR-617, hsa-miR-619-5p, hsa-miR-625-3p, hsa-miR-627-3p, hsa-miR-629-3p, hsa-miR-633, hsa-miR-637, hsa-miR-640, hsa-miR-642b-5p, hsa-miR-646, hsa-miR-6499-3p, hsa-miR-650, hsa-miR-6500-3p, hsa-miR-6501-3p, hsa-miR-6503-3p, hsa-miR-6505-3p, hsa-miR-6506-5p, hsa-miR-6507-5p, hsa-miR-6509-5p,
hsa-miR-6510-3p, hsa-miR-6511a-5p, hsa-miR-6512-3p, hsa-miR-6513-5p, hsa-miR-6514-5p, hsa-miR-6516-5p, hsa-miR-654-3p, hsa-miR-656-3p, hsa-miR-658, hsa-miR-661, hsa-miR-664b-3p, hsa-miR-665, hsa-miR-6720-5p, hsa-miR-6726-5p, hsa-miR-6731-5p, hsa-miR-6732-5p, hsa-miR-6736-3p, hsa-miR-6736-5p, hsa-miR-6742-3p, hsa-miR-6745, hsa-miR-6746-5p, hsa-miR-6747-3p, hsa-miR-6747-5p, hsa-miR-6748-5p, hsa-miR-6750-5p,
hsa-miR-6752-5p, hsa-miR-6754-3p, hsa-miR-6756-5p, hsa-miR-6758-5p, hsa-miR-6760-5p, hsa-miR-6761-5p, hsa-miR-6763-5p, hsa-miR-6764-3p, hsa-miR-6764-5p, hsa-miR-6765-5p, hsa-miR-6766-5p, hsa-miR-6768-3p, hsa-miR-6769a-5p, hsa-miR-6769b-5p, hsa-miR-6770-5p, hsa-miR-6771-3p, hsa-miR-6771-5p, hsa-miR-6772-5p, hsa-miR-6773-3p, hsa-miR-6776-5p, hsa-miR-6778-3p, hsa-miR-6779-5p, hsa-miR-6780a-5p, hsa-miR-6780b-5p, hsa-miR-6785-5p,
hsa-miR-6787-3p, hsa-miR-6788-5p, hsa-miR-6790-3p, hsa-miR-6791-3p, hsa-miR-6792-5p, hsa-miR-6794-3p, hsa-miR-6795-5p, hsa-miR-6797-5p, hsa-miR-6799-3p, hsa-miR-6799-5p, hsa-miR-6807-5p, hsa-miR-6808-5p, hsa-miR-6809-3p, hsa-miR-6817-3p, hsa-miR-6818-5p, hsa-miR-6821-3p, hsa-miR-6822-5p, hsa-miR-6823-3p, hsa-miR-6824-3p, hsa-miR-6825-5p, hsa-miR-6827-3p, hsa-miR-6829-3p, hsa-miR-6830-3p, hsa-miR-6833-3p, hsa-miR-6836-3p,
hsa-miR-6837-3p, hsa-miR-6838-3p, hsa-miR-6838-5p, hsa-miR-6840-3p, hsa-miR-6842-5p, hsa-miR-6849-3p, hsa-miR-6851-5p, hsa-miR-6856-5p, hsa-miR-6859-5p, hsa-miR-6860, hsa-miR-6861-5p, hsa-miR-6864-3p, hsa-miR-6866-3p, hsa-miR-6866-5p, hsa-miR-6867-5p, hsa-miR-6869-5p, hsa-miR-6871-3p, hsa-miR-6871-5p, hsa-miR-6873-3p, hsa-miR-6873-5p, hsa-miR-6875-3p, hsa-miR-6878-5p, hsa-miR-6879-3p, hsa-miR-6880-5p, hsa-miR-6883-3p,
hsa-miR-6883-5p, hsa-miR-6884-5p, hsa-miR-6885-3p, hsa-miR-6885-5p, hsa-miR-6887-3p, hsa-miR-6887-5p, hsa-miR-6890-3p, hsa-miR-6893-5p, hsa-miR-6895-3p, hsa-miR-7-5p, hsa-miR-708-5p, hsa-miR-7106-5p, hsa-miR-7107-5p, hsa-miR-7109-5p, hsa-miR-7110-3p, hsa-miR-7110-5p, hsa-miR-7112-3p, hsa-miR-7158-3p, hsa-miR-7160-5p, hsa-miR-7161-3p, hsa-miR-7515, hsa-miR-758-3p, hsa-miR-759, hsa-miR-764, hsa-miR-766-3p,
hsa-miR-767-5p, hsa-miR-770-5p, hsa-miR-7703, hsa-miR-7843-3p, hsa-miR-7847-3p, hsa-miR-7976, hsa-miR-7977, hsa-miR-8056, hsa-miR-8082, hsa-miR-8083, hsa-miR-8085, hsa-miR-8086, hsa-miR-8087, hsa-miR-8089, hsa-miR-8485, hsa-miR-873-3p, hsa-miR-874-3p, hsa-miR-875-5p, hsa-miR-877-5p, hsa-miR-887-3p, hsa-miR-887-5p, hsa-miR-889-3p, hsa-miR-891a-5p, hsa-miR-891b, hsa-miR-892b,
hsa-miR-892c-5p, hsa-miR-9-3p, hsa-miR-9-5p, hsa-miR-920, hsa-miR-921, hsa-miR-92a-2-5p, hsa-miR-92a-3p, hsa-miR-92b-3p, hsa-miR-93-3p, hsa-miR-93-5p, hsa-miR-939-3p, hsa-miR-939-5p, hsa-miR-940, hsa-miR-942-5p, hsa-miR-95-5p, hsa-miR-96-5p, hsa-miR-98-5p, hsa-miR-99a-5p

microRNA set: I-kappaB kinase/NF-kappaB signaling (GO:0007249)
